negative regulation of interleukin-8 production (GO:0032717)
Rattus norvegicus, miEAA, GO Annotations indirect mature

microRNAs (3):
- rno-miR-146a-5p
- rno-miR-135a-5p
- rno-miR-146b-5p
